# Cowpox virus CPXV184 protein (gene: CPXV184 CDS)

Organism: Homo sapiens
Source: Enrichr library Virus-Host PPI P-HIPSTer 2020
Set type: human proteins that interact, or are predicted to interact, with a virus or viral protein
Resource: http://phipster.org/

Genes (17):
- YWHAH (tyrosine 3-monooxygenase/tryptophan 5-monooxygenase activation protein eta)
- APP (amyloid beta precursor protein)
- STAT3 (signal transducer and activator of transcription 3)
- ATM (ATM serine/threonine kinase)
- SRC (SRC proto-oncogene, non-receptor tyrosine kinase)
- YWHAG (tyrosine 3-monooxygenase/tryptophan 5-monooxygenase activation protein gamma)
- STAT1 (signal transducer and activator of transcription 1)
- YWHAZ (tyrosine 3-monooxygenase/tryptophan 5-monooxygenase activation protein zeta)
- BAG3 (BAG cochaperone 3)
- YWHAE (tyrosine 3-monooxygenase/tryptophan 5-monooxygenase activation protein epsilon)
- BRCA1 (BRCA1 DNA repair associated)
- TRIM28 (tripartite motif containing 28)
- SFN (stratifin)
- EP300 (EP300 lysine acetyltransferase)
- YWHAB (tyrosine 3-monooxygenase/tryptophan 5-monooxygenase activation protein beta)
- GRB2 (growth factor receptor bound protein 2)
- YWHAQ (tyrosine 3-monooxygenase/tryptophan 5-monooxygenase activation protein theta)
